Organism: Gallus gallus
Source: Gene Ontology annotations
Aspect: molecular function
Evidence codes: IBA biological aspect of ancestor; IEA electronic annotation

Genes annotated directly (3):
- HK3 (hexokinase 3 (white cell)): enables, IBA
- GCK: enables, IBA; IEA
- HK2 (hexokinase 2): enables, IBA

GO term: glucokinase activity
Catalysis of the reaction: ATP + D-glucose = ADP + D-glucose-6-phosphate.
Identifier: GO:0004340
Parent terms: is a hexokinase activity
